Organism: Xenopus tropicalis
Source: Alliance of Genome Resources disease annotations
Evidence codes: IEA electronic annotation

Associated genes (1):
- nrip1 (nuclear receptor interacting protein 1): implicated via orthology, IEA based on NRIP1 (Hsa)

Disease: congenital anomalies of the kidney and urinary tract 3
A congenital anomalies of the kidney and urinary tract that has material basis in heterozygous mutation in the NRIP1 gene on chromosome 21q11-q21.
Identifier: DOID:0051078
Synonyms: CAKUT3; congenital anomalies of kidney and urinary tract 3; NRIP1-related condition
Parent terms: is a congenital anomalies of the kidney and urinary tract
